Category: Proteoglycans
Species: Mus musculus
Database: Matrisome Project master list (Naba et al. 2012, PMID:22159717)
Parent terms: is a Core matrisome

Members (36):
- Spock3 (sparc/osteonectin, cwcv and kazal-like domains proteoglycan 3)
- Podn (podocan)
- Omd (osteomodulin)
- Ncan (neurocan)
- Podnl1 (podocan-like 1)
- Prelp (proline arginine-rich end leucine-rich repeat)
- Chad (chondroadherin)
- Prg2 (proteoglycan 2, bone marrow)
- Dcn (decorin)
- Vcan (versican)
- Hapln4 (hyaluronan and proteoglycan link protein 4)
- Hspg2 (perlecan (heparan sulfate proteoglycan 2))
- Nepn (nephrocan)
- Hapln3 (hyaluronan and proteoglycan link protein 3)
- Impg1 (interphotoreceptor matrix proteoglycan 1)
- Acan (aggrecan)
- Fmod (fibromodulin)
- Spock2 (sparc/osteonectin, cwcv and kazal-like domains proteoglycan 2)
- Prg4 (proteoglycan 4 (megakaryocyte stimulating factor, articular superficial zone protein))
- Nyx (nyctalopin)
- Optc (opticin)
- Esm1 (endothelial cell-specific molecule 1)
- Aspn (asporin)
- Kera (keratocan)
- Hapln2 (hyaluronan and proteoglycan link protein 2)
- Chadl (chondroadherin-like)
- Ogn (osteoglycin)
- Srgn (serglycin)
- Impg2 (interphotoreceptor matrix proteoglycan 2)
- Bcan (brevican)
- Epyc (epiphycan)
- Bgn (biglycan)
- Spock1 (sparc/osteonectin, cwcv and kazal-like domains proteoglycan 1)
- Prg3 (proteoglycan 3)
- Lum (lumican)
- Hapln1 (hyaluronan and proteoglycan link protein 1)
